Organism: Homo sapiens
Source: Enrichr library Rare Diseases GeneRIF ARCHS4 Predictions
Set type: genes associated with a disease
Resource: https://www.ncbi.nlm.nih.gov/gene/about-generif

Genes (200):
ACIN1, SMARCD2, APH1A, KDM5C, SBNO2, SIPA1, GATAD2A, HTT, TLN1, TFEB, IGF2R, TATDN2, TGOLN2, EIF4G1, POM121, SRCAP, AP5B1, PHRF1, TBC1D2B, ETS1, CTDSP1, CHPF2, ANXA11, PRKCD, PBX2,
GAK, MYH9, ADAM8, SF1, TRAPPC14, LASP1, HCLS1, MSN, TAP1, STK40, CSK, DIAPH1, PTPN1, ATXN1L, WAS, GRK2, CCDC71, XAB2, PPP1R9B, SMCR8, TRIM25, CSNK1G2, EML3, CORO1A, SMG5,
U2AF2, WIPF1, INPPL1, ELL, ANXA6, MGAT1, SH2B3, CNOT1, DHX37, RASSF5, CALR, PRRC2A, SLC6A6, ZNF592, DHX38, HLA-B, THEMIS2, NUP210, SP1, MCL1, FAM120A, SEC61A1, PACSIN2, CPSF7, NLRC5,
NFKB2, RAB35, TCF20, ADAR, HLA-A, FMNL1, PRMT2IP, KLF13, CANT1, IKZF1, PIEZO1, AKNA, GANAB, EIF3B, HNRNPL, PPP1R18, ANAPC2, ARAP1, GNB2, MYO1G, DOCK2, STAT6, ABCC1, ESYT2, RPS6KA4,
FLII, SMAP2, ERGIC1, DNM2, SUN2, SUPT6H, VASP, MTA2, ZDHHC5, CYTH1, ARHGAP45, KDM2A, MOB3A, XPO6, AKT1, ARHGAP30, CHST15, TNIP1, UPF1, EHBP1L1, RPS6KA1, TAOK2, ZDHHC18, MAPKAPK2, GCN1,
PTBP1, PIK3CD, MKNK2, MOGS, SH3BP5L, FBRS, FURIN, HDLBP, DIDO1, NADK, TRIP12, SART1, ANKRD52, WDR1, DCAF15, SH3BP1, ACTR2, RUNX3, NOP14, PXN, LCP1, ZDHHC7, HNRNPUL1, NBEAL2, TRRAP,
PRPF8, MBD2, INCENP, ELF4, PCNX3, RNF169, TMEM127, HLA-E, SEPTIN9, BLTP2, ATXN2L, GMIP, PI4K2B, ADGRE5, SDF4, TYK2, UBTF, STAT5B, RAPGEF1, TCIRG1, MYO9B, ACTR3, DOK3, NUMA1, ARHGEF1,
GRK6, FLNA, TRAPPC10, ATP11B, LAPTM5, LRP10, WDR81, RAVER1, PPP6R1, OGFR, EFHD2, SEC16A, ARHGEF18, RARA, KHNYN, PTPN6, SZRD1, PACS1, MAP3K3, CMTR1, ISY1-RAB43, NOP9, GNAI2, MARK2, ARHGEF2

Gene set: Angiofollicular lymph hyperplasia
